Organism: Homo sapiens
Source: Harmonizome dataset ESCAPE Omics Signatures of Genes and Proteins for Stem Cells
Set type: PubMedID
Association: gene-PubMedID associations by PubMedID of publication reporting gene signature
Measurement: association by data aggregation

Genes (342):
SLIT1, SLC26A8, GZF1, GALNT1, CLYBL, ANKRD10, SLC6A7, CPSF4L, ATXN3, ISL1, PTCH1, SLC16A9, ADAMTSL5, ACP6, H1-2, KCTD3, CCDC187, JMJD4, UBA3, AGTRAP, UPP1, TFAP2C, FCHO2, C9orf152, HNRNPM,
RNF126, REEP3, ATP1B2, IRGM, GGNBP2, NODAL, ZIC5, MAP4K4, NINJ1, WDR20, ANO6, CORT, FAIM, BAMBI, H2BC17, RGL2, ASXL1, SPRY2, FGFBP1, TWSG1, STYXL2, DLAT, ARPP21, RUBCN, CCDC38,
ALG13, G2E3, DMTN, OTOP1, TXNIP, MXI1, SLC17A5, GRB2, PLIN3, PPP1R10, C22orf15, IL17RD, LRRN2, SLC27A2, SLC43A2, RAP2A, P2RX5, KITLG, H3C10, CGA, ENPP3, DKK1, EIF4B, VRK1, DENND6B,
REEP5, UBL3, H1-5, YDJC, FBXO32, AMD1P2, RBM14, TDP2, PHF10, TLE4, THBS2, FOXD4, DIDO1, FRMD6, CCPG1, DCAF11, ITGA1, DENND2C, MCL1, SOCS2, MAP4, FAM120C, PTH2R, ZFP57, UHRF2,
MNT, SALL4, DGKA, TAPBP, SMC6, CHI3L1, TRIOBP, PDLIM1, PDPN, THPO, FBXO5, KCTD12, MLLT6, LDHB, PLK3, ZBTB45, USP19, SCD5, RBBP7, TGFBR3, SLCO4C1, GATAD2A, HINFP, DNAJB6, LOC101928991,
PRDM4, GAD2, ZCRB1, PIGT, ALG14, PCBP4, ETV5, KLF9, FRS2, PAX9, ACTN1, CD37, COMMD3, CST3, RMND5B, LRRTM3, IGF2BP1, TDRD3, HS6ST2, LAMA1, ENOPH1, SPATA24, GJA1, EPB41L4A, SPRED1,
CD38, TFE3, PAX6, NAB2, GRSF1, PORCN, CLTB, TIMP4, ST6GALNAC2, NOSTRIN, AQP11, FGF23, MTERF3, EHMT2, FGF5, CD47, PDHA1, UBE2D1, ARL3, ZFP36L1, TAGLN3, USP29, LOC102723903, POU5F1, ADGRA2,
TFRC, SYNE1, LRRC1, LTA, STC2, HES7, WIF1, PITX3, DDAH2, PYCR1, PEF1, SEMA6A, TMEM132E, SMTNL2, SNAPC5, LSM2, PPP2R5B, CACNA2D1, HLF, GRPEL2, FRZB, HESX1, BTN2A2, TRABD, HCN1,
SMARCD1, LPP, ZDHHC6, FAM81A, CASQ2, MACROH2A2, KLF2, DDIT4, TPD52, H3-3B, SLC39A14, KIF23, PDCD2, SMAD6, ABI3, SQSTM1, HEXB, DEPTOR, TBX21, IL17D, TRIM25, IRF1, CUEDC1, SALL2, CHST2,
RAX, NDEL1, AIPL1, AEBP2, ARL6IP1, LMX1B, RPS10, SLC7A3, AGPAT5, EPHX2, PAMR1, ANKLE2, ZFP91, KLF6, DLL1, RIF1, JUP, AKIP1, SLC26A9, ITGA9, ZBTB25, CIDEA, CUL2, RNF182, FZD8,
NOCT, COLEC12, TCEA1, G6PC2, ROR1, WSB2, CD109, CRIPTO, HIC1, SMARCE1, RHPN2, PELO, MMP25, CHD1, DMC1, KAT7, NHERF1, TP53, GNPNAT1, EMB, VEGFC, PKM, KRT72, SOX2, HNRNPH1,
RTN4RL1, CD248, SMS, TDH, SF3A1, SLC5A1, CEP70, RRAGC, DPF3, NID2, MPHOSPH8, HIVEP2, NEUROG3, GRM8, RTN4, SKOR1, LIPH, RALGPS2, MYCN, XRN2, MBTPS2, SNURF, HOXB13, ZSCAN10, MOV10,
WIZ, ITM2A, PPP1R1A, NKX2-2, SDC1, MAX, IFITM2, DAXX, VRTN, PGAP6, GALNT12, SOCS1, TP53BP1, VIM, PITX1, PDGFC, SAMD4B, HNRNPLL, ABCA8, PPIA, LARP7, STK35, STMN1, TRH, FBXL15,
PHC1, OGT, TCIM, DDX25, LHX1, IL6ST, SLC7A7, RERG, NRSN1, RDX, PDE9A, DAG1, ANXA11, ATG2B, BASP1, JARID2, ZNF780A

Gene set: ChIP_ZIC3_20872845
Study: PMID:20872845
